Organism: Homo sapiens
Source: miEAA, miRTarBase mature

microRNAs (53):
- hsa-miR-103b
- hsa-miR-1178-3p
- hsa-miR-1236-3p
- hsa-miR-1251-5p
- hsa-miR-1262
- hsa-miR-1287-3p
- hsa-miR-129-5p
- hsa-miR-1303
- hsa-miR-146a-5p
- hsa-miR-148b-3p
- hsa-miR-1915-5p
- hsa-miR-192-3p
- hsa-miR-3148
- hsa-miR-335-3p
- hsa-miR-3688-3p
- hsa-miR-376a-3p
- hsa-miR-376b-3p
- hsa-miR-4252
- hsa-miR-4255
- hsa-miR-4293
- hsa-miR-4329
- hsa-miR-4494
- hsa-miR-4499
- hsa-miR-4672
- hsa-miR-4701-3p
- hsa-miR-4735-5p
- hsa-miR-4760-5p
- hsa-miR-515-5p
- hsa-miR-5189-3p
- hsa-miR-519d-5p
- hsa-miR-519e-5p
- hsa-miR-542-3p
- hsa-miR-548az-5p
- hsa-miR-548t-5p
- hsa-miR-5684
- hsa-miR-5695
- hsa-miR-576-3p
- hsa-miR-596
- hsa-miR-6124
- hsa-miR-661
- hsa-miR-6715b-3p
- hsa-miR-6736-5p
- hsa-miR-6742-3p
- hsa-miR-6758-5p
- hsa-miR-6768-5p
- hsa-miR-6776-5p
- hsa-miR-6780a-3p
- hsa-miR-6856-5p
- hsa-miR-6857-3p
- hsa-miR-6881-3p
- hsa-miR-6885-3p
- hsa-miR-8061
- hsa-miR-877-3p

microRNA set: STON2
